# histone H3K23ub reader activity

Organism: Mus musculus
Source: Gene Ontology annotations
Aspect: molecular function
Evidence codes: IDA direct assay; IEA electronic annotation; ISO sequence orthology

A histone reader that recognizes a histone H3 ubiquitinated at lysine 23.

Genes annotated directly (1):
- Dnmt1 (DNA methyltransferase 1): enables, IDA (occurs in heterochromatin) PMID:29053958; IEA; ISO

Identifier: GO:0140257
Parent terms: is a histone H3 reader activity
